# exodeoxyribonuclease activity

Organism: Homo sapiens
Source: Harmonizome dataset GO Molecular Function Annotations 2015
Set type: molecular function

Catalysis of the sequential cleavage of mononucleotides from a free 5' or 3' terminus of a DNA molecule. (Gene Ontology, GO_0004529)

Genes (15):
FEN1, MEIOB, APEX2, EXO5, DCLRE1A, TREX2, POLD1, EXO1, RAD9A, MGME1, RAD1, APTX, TREX1, ISG20, APEX1

Link: http://amigo.geneontology.org/amigo/term/GO:0004529
